Therapeutic Target Database, clinical trial target

Drugs by highest clinical status
Phase 2a: CAP-232 (modulator)
Phase 1: TP-1454

Function: Stimulates POU5F1-mediated transcriptional activation. Plays a general role in caspase independent cell death of tumor cells. The ratio between the highly active tetrameric form and nearly inactive dimeric form determines whether glucose carbons are channeled to biosynthetic processes or used for glycolytic ATP production. The transition between the 2 forms contributes to the control of glycolysis and is important for tumor cell proliferation and survival. Promotes in a STAT1-dependent manner, the expression of the immune checkpoint protein CD274 in ARNTL/BMAL1-deficient macrophages. Glycolytic enzyme that catalyzes the transfer of a phosphoryl group from phosphoenolpyruvate (PEP) to ADP, generating ATP.
EC number: EC 2.7.1.40
Class: Kinase
Synonyms: p58; Tumor M2-PK; Thyroid hormone-binding protein 1; THBP1; Pyruvate kinase muscle isozyme; Pyruvate kinase isozymes M1/M2; Pyruvate kinase PKM; Pyruvate kinase 2/3; PKM2; PK3; PK2; Opa-interacting protein 3; OIP3; OIP-3; Cytosolic thyroid hormone-binding protein; CTHBP
Gene: PKM
Target: Pyruvate kinase M2 (PKM)
